Galloway-Mowat syndrome
Mus musculus, Alliance of Genome Resources disease annotations

A syndrome that is characterized by developmental delay, progressive microcephaly, cerebral and cerebellar atrophy with extrapyramidal involvement, and optic atrophy.

Identifier: DOID:0080694
Synonyms: CAMOS; cerebellar ataxia with mental retardation, optic atrophy, and skin abnormalities; Galloway syndrome; GAMOS; microcephaly, hiatal hernia and nephrotic syndrome; microcephaly, hiatus hernia, and nephrotic syndrome
Parent terms: is a microcephaly; is a hiatus hernia; is a syndrome; is a nephrosis; is a primary cerebellar degeneration
Child terms with annotated genes: Galloway-Mowat syndrome 6 (1); Galloway-Mowat syndrome 7 (1); Galloway-Mowat syndrome 8 (1); Galloway-Mowat syndrome 9 (1); Galloway-Mowat syndrome 10 (1); Galloway-Mowat syndrome 2 (1); Galloway-Mowat syndrome 3 (1); Galloway-Mowat syndrome 4 (2); Galloway-Mowat syndrome 5 (1)
Evidence codes: IEA electronic annotation

Associated genes (2):
- Nup133 (nucleoporin 133): implicated via orthology, IEA based on nup133 (Dre)
- Wdr73 (WD repeat domain 73): implicated via orthology, IEA based on WDR73 (Hsa)

Further genes annotated to more specific terms (9):
- Yrdc (yrdC domain containing (E.coli))
- Wdr4 (WD repeat domain 4)
- Gon7 (GON7 subunit of KEOPS complex)
- Trp53rka (transformation related protein 53 regulating kinase A)
- Nup107 (nucleoporin 107)
- Tprkb (Tp53rk binding protein)
- Lage3 (L antigen family, member 3)
- Osgep (O-sialoglycoprotein endopeptidase)
- Trp53rkb (transformation related protein 53 regulating kinase B)
